HOXD3 (homeobox D3)
Homo sapiens, ChEA3 tissue library, endocrine glands

Content: genes co-expressed with the factor in samples of this tissue

Co-expressed genes (300):
SLC26A5, XPNPEP2, KCNH8, RP1-130H16.18, JAKMIP1, C1orf87, RASL10A, ALDH3A1, REM1, CES1P1, THPO, RGS7, RP11-169K16.8, SLC5A11, TRDN, TNNI2, SLN, TNNT3, MYL2, UNC45B, TNNT1, RP3-369A17.6, MMP27, CTD-2026G22.1, RP11-296A16.1,
HS3ST6, OPN4, AMPD1, DBX2, SH2D4B, RP5-874C20.8, WEE2, TSKS, KCNE2, CYP3A7-CYP3A51P, LARP4P, CFAP61, TULP2, YBX3, SBK3, IFFO1, ARPP21, ASGR2, TMEM151A, CTC-260E6.2, IL34, SPATA9, SPINK5, TTLL10, WDR38,
NRG3, SERPINF2, DHRS7C, GSTM1, GLI1, RAMP1, RNF112, PROC, ASIP, PMF1-BGLAP, THRAP3P1, FLNC, LYPLAL1, ACTN2, VIP, SPMIP6, CATSPER3, ZBTB49, LARP7, SGF29, FCN3, GOLGA8VP, MYF6, ZFP91-CNTF, KIAA1755,
IL18RAP, ELAVL4, TAC1, AURKC, TMEM59, CANX, KRI1, TNNI1, CTD-2027I19.2, MTMR14, SMTNL1, HNRNPDL, ART5, NT5C3AP1, C9orf43, ANGPTL8, PRIMPOL, PPP1R3F, CRHR2, PPP1R36, RPS16, LOC102724594, PTPMT1, APOBEC3H, AC002985.3,
CUTC, SELENOV, DIRC3, AC002310.11, TRIM63, NSMCE1, CTNNAL1, CHRND, CXXC1, XIRP2, STYK1, MIOS, IL15RA, SEL1L2, ING4, MYOZ1, PRAP1, MAT2B, SOBP, BAG3, HAAO, RP11-443P15.2, ARPC4-TTLL3, C8G, ANKDD1B,
ODAM, EEPD1, VIT, RP11-578F21.6, THSD7B, NRAP, LGI4, CCDC192, CAVIN4, NIPSNAP3B, FHL1, PARD6A, PPP1R35, CRYZ, MYO7B, ZIM2, TRA2A, SLC6A12, PCDH19, ASB14, CASQ1, ARHGEF25, EGF, CCDC47, EBF3,
ZFP2, KRABD1, SELENOS, ENO3, MYH15, SPA17, MAGOH, RP11-548K23.11, SLC26A9, KEAP1, SECTM1, ABLIM2, GLRA4, DYNC1I1, STIMATE-MUSTN1, RIBC1, DCAF6, CACNG6, ROBO3, TAS2R14, AIMP1, ALKAL2, FBXL5, BRINP3, HYI,
IRX6, SH2D2A, RASGEF1C, KLHDC9, ZKSCAN8P1, KRT13, SPEF1, TRPM5, GOLGA8K, NUP107, RAP1A, HFM1, UROD, CES1, PCBP3, MAP7D1, ERC2, ZHX1-C8orf76, NSMCE4A, PDK2, EIF1, PLCD4, CCDC154, PRPH, NPAS1,
NDUFV2, GDF10, RBM34, CNTN3, SUGT1P1, VIPR1, LXN, USH1C, VTI1BP1, INMT-MINDY4, LEP, CARMIL3, CD1D, PNPLA4, SHD, RNF123, ALG1L1P, IDSP1, TRMT2A, RP11-793H13.10, CPO, HSPA12B, COP1, VPS9D1, CIROZ,
NPR1, CBY1, DNAI1, HSPA4, AC096949.1, PCGF1, HDDC2, RALYL, BMX, ILKAP, ZNF622, FIP1L1, MYOT, CTD-2583A14.10, ZNF30, PCOLCE, TMEM161A, ACAD9, CSDE1, RTN2, PDE2A, MCCC1, DNAJA2, KRABD3, BBOX1,
EFNA3, RAD21L1, NANOGP8, TCEAL9, ATP6V0C, KIF17, NYAP1, COPS6, TBX22, AMD1P3, WASHC3, VSNL1, MTND2P8, C10orf90, SLC2A9, RP11-731J8.1, CATSPERT, JAKMIP3, PKIG, NRG2, RPL21P3, ALKBH2, TMEM258, RBAK-RBAKDN, SPI1,
DSCAML1, PTPRVP, MYRIP, ADCY4, ZNF76, BFSP1, AC013404.1, GAL3ST1, BST2, CTD-3131K8.1, GLS2, KRT4, RPRM, TMEM87A, CACNA1C, LMLN, AC008074.1, PHF24, ATP2A1, PELI3, PLPPR1, RBM11, KCNJ5, CHRD, AC084219.2
